Signature: IL6 PATHWAY
Species: Homo sapiens
Database: PTMsigDB
Category: NetPath pathway sites

Proteins with sites that go up (10):
- AKT1 (AKT serine/threonine kinase 1): S473 up
- BAD (BCL2 associated agonist of cell death): S99 up
- EIF4E (eukaryotic translation initiation factor 4E): S209 up
- GSK3B (glycogen synthase kinase 3 beta): S9 up
- JUN (Jun proto-oncogene, AP-1 transcription factor subunit): S63 up
- MAPK14 (mitogen-activated protein kinase 14): T180 up; Y182 up
- NCOA1 (nuclear receptor coactivator 1): S1185 up; T1179 up
- RPS6KB1 (ribosomal protein S6 kinase B1): T390 up
- SGK1 (serum/glucocorticoid regulated kinase 1): S78 up; T256 up
- STAT3 (signal transducer and activator of transcription 3): S727 up
